transcription initiation at mitochondrial promoter (GO:0006391)
Homo sapiens, miEAA, GO Annotations indirect mature

microRNAs (70):
- hsa-miR-1-3p
- hsa-miR-101-5p
- hsa-miR-106a-5p
- hsa-miR-106b-5p
- hsa-miR-1178-5p
- hsa-miR-1182
- hsa-miR-124-3p
- hsa-miR-1343-3p
- hsa-miR-142-5p
- hsa-miR-155-5p
- hsa-miR-15a-3p
- hsa-miR-15a-5p
- hsa-miR-15b-5p
- hsa-miR-16-5p
- hsa-miR-17-5p
- hsa-miR-195-5p
- hsa-miR-199a-3p
- hsa-miR-19a-3p
- hsa-miR-19b-3p
- hsa-miR-200a-3p
- hsa-miR-203b-3p
- hsa-miR-2054
- hsa-miR-206
- hsa-miR-20a-5p
- hsa-miR-20b-5p
- hsa-miR-26a-5p
- hsa-miR-26b-5p
- hsa-miR-30b-5p
- hsa-miR-30c-1-3p
- hsa-miR-30c-2-3p
- hsa-miR-30e-5p
- hsa-miR-337-3p
- hsa-miR-34a-5p
- hsa-miR-3609
- hsa-miR-3690
- hsa-miR-3912-3p
- hsa-miR-4254
- hsa-miR-4424
- hsa-miR-4432
- hsa-miR-448
- hsa-miR-4662a-3p
- hsa-miR-4677-3p
- hsa-miR-4679
- hsa-miR-4719
- hsa-miR-4796-3p
- hsa-miR-484
- hsa-miR-494-3p
- hsa-miR-499a-5p
- hsa-miR-519a-3p
- hsa-miR-519b-3p
- hsa-miR-519c-3p
- hsa-miR-519d-3p
- hsa-miR-526b-3p
- hsa-miR-548ah-5p
- hsa-miR-5590-3p
- hsa-miR-6083
- hsa-miR-6128
- hsa-miR-613
- hsa-miR-6731-5p
- hsa-miR-6767-3p
- hsa-miR-6783-3p
- hsa-miR-6788-5p
- hsa-miR-6871-5p
- hsa-miR-6878-5p
- hsa-miR-8064
- hsa-miR-8085
- hsa-miR-8087
- hsa-miR-8485
- hsa-miR-92a-3p
- hsa-miR-93-5p
